Organism: Homo sapiens
Source: HGNC gene groups

Members (15):
C1QB CBLN4 MMRN2 EMILIN2 CBLN1 CBLN2 COL8A1 COL10A1 CAPRIN2 EMILIN1 CBLN3 C1QC C1QA COL8A2 MMRN1

Further genes annotated to more specific terms (18):
ADIPOQ, C1QL1, C1QL2, C1QL3, C1QL4, C1QTNF1, C1QTNF12, C1QTNF2, C1QTNF3, C1QTNF4, C1QTNF5, C1QTNF6, C1QTNF7, C1QTNF8, C1QTNF9, C1QTNF9B, ERFE, OTOL1

Gene group: C1q domain containing
References: PMID:15953544.
Identifier: HGNC group 1641
Child terms with annotated genes: C1q and TNF related (C1QTNF) (18)
